# syncope

Organism: Homo sapiens
Source: Harmonizome dataset GeneRIF Biological Term Annotations
Set type: biological term
Association: gene-biological term associations from literature-supported statements describing functions of genes
Measurement: association by literature curation

Syncope refers to a generalized weakness of muscles with loss of postural tone, inability to stand upright, and loss of consciousness. Once the patient is in a horizontal position, blood flow to the brain is no longer hindered by gravitation and consciousness is regained. Unconsciousness usually lasts for seconds to minutes. Headache and drowsiness (which usually follow seizures) do not follow a syncopal attack. Syncope results from a sudden impairment of brain metabolism usually due to a reduction in cerebral blood flow. (Human Phenotype Ontology, HP_0001279)

Genes (17):
ACE, ADORA2A, ADRB1, ANK2, CASQ2, EDN1, GAL, GNAS, GNB3, KCNE3, KCNH2, KCNQ1, NPPB, RGS2, RYR2, SCN5A, TNFRSF1A
